Organism: Danio rerio
Source: Gene Ontology annotations
Aspect: biological process
Evidence codes: ISS sequence or structural similarity

Genes annotated directly (1):
- arxa (aristaless related homeobox a): involved in, ISS

GO term: intestinal type G enteroendocrine cell differentiation
The process in which relatively unspecialized cells acquire specialized structural and/or functional features of an intestinal type G enteroendocrine cell. Intestinal type G enteroendocrine cells are found in the stomach and duodenum and are responsible for the secretion of gastrin and enkephalin.
Identifier: GO:7770021
Parent terms: is a enteroendocrine cell differentiation; is a neuroendocrine cell differentiation
